# MAZ (MYC associated zinc finger protein) (part 1 of 7)

Organism: Homo sapiens
Source: GTRD 20.06
Method: at least one ChIP-seq meta-cluster of the factor in the promoter, -1000 to +100 bp from the transcription start site

Bound genes (21156):
A1BG A1BG-AS1 A2M A2M-AS1 A2ML1 A4GALT A4GNT AAAS AACS AACSP1 AADAT AAGAB AAK1 AAMDC AAMP AANAT AAR2 AARD AARS1 AARS2 AARSD1 AASDH AASDHPPT AASS AATBC
AATF ABAT ABCA15P ABCA17P ABCA2 ABCA3 ABCA4 ABCA5 ABCA7 ABCA8 ABCB1 ABCB10 ABCB4 ABCB5 ABCB6 ABCB7 ABCB8 ABCB9 ABCC1 ABCC10 ABCC11 ABCC13 ABCC2 ABCC3 ABCC4
ABCC5 ABCC6 ABCC8 ABCC9 ABCD1 ABCD3 ABCD4 ABCE1P1 ABCF1 ABCF2 ABCF3 ABCG2 ABCG4 ABHD1 ABHD10 ABHD11 ABHD12 ABHD13 ABHD14A ABHD14A-ACY1 ABHD14B ABHD15 ABHD16A ABHD17A ABHD17B
ABHD17C ABHD18 ABHD2 ABHD3 ABHD4 ABHD5 ABHD6 ABHD8 ABI1 ABI2 ABI3 ABI3BP ABITRAM ABL1 ABL2 ABLIM1 ABLIM2 ABLIM3 ABR ABRACL ABRAXAS1 ABT1 ABTB1 ABTB2 ABTB3
AC000403.1 AC001226.1 AC002056.2 AC002091.1 AC002310.2 AC002310.4 AC002347.1 AC002347.2 AC002456.1 AC002480.2 AC002511.1 AC003087.1 AC003102.1 AC003965.2 AC003982.1 AC003986.2 AC003986.3 AC003991.1 AC004156.1 AC004160.1 AC004233.2 AC004233.3 AC004241.4 AC004263.1 AC004477.3
AC004494.1 AC004522.3 AC004584.1 AC004597.1 AC004706.1 AC004771.3 AC004771.4 AC004801.5 AC004803.1 AC004825.2 AC004830.2 AC004832.5 AC004839.2 AC004854.2 AC004870.4 AC004895.1 AC004908.2 AC005180.2 AC005224.1 AC005229.4 AC005256.1 AC005280.1 AC005288.1 AC005304.3 AC005323.1
AC005324.5 AC005332.1 AC005332.4 AC005342.1 AC005379.1 AC005392.3 AC005393.1 AC005394.1 AC005480.1 AC005486.1 AC005519.1 AC005523.1 AC005580.1 AC005597.1 AC005606.2 AC005614.1 AC005618.3 AC005625.1 AC005696.1 AC005703.1 AC005726.1 AC005726.2 AC005736.2 AC005740.4 AC005759.1
AC005785.1 AC005786.2 AC005837.4 AC005856.1 AC005863.1 AC005899.7 AC005920.1 AC005962.1 AC006026.3 AC006058.3 AC006064.5 AC006116.7 AC006116.9 AC006141.1 AC006146.1 AC006205.1 AC006213.2 AC006238.1 AC006272.1 AC006449.2 AC006449.6 AC006482.1 AC006483.2 AC006487.2 AC006504.7
AC006538.3 AC006960.2 AC006967.2 AC006974.1 AC007029.1 AC007036.2 AC007036.3 AC007099.2 AC007216.3 AC007250.1 AC007298.1 AC007349.2 AC007375.3 AC007378.1 AC007405.2 AC007405.3 AC007448.3 AC007493.2 AC007563.2 AC007566.1 AC007570.1 AC007601.2 AC007619.1 AC007637.1 AC007656.2
AC007663.3 AC007679.1 AC007686.3 AC007688.3 AC007786.2 AC007786.3 AC007823.1 AC007834.1 AC007881.3 AC007922.2 AC007950.2 AC008060.2 AC008083.3 AC008115.4 AC008121.2 AC008154.1 AC008280.3 AC008403.3 AC008406.3 AC008429.3 AC008438.2 AC008443.4 AC008522.1 AC008569.2 AC008572.1
AC008608.2 AC008622.2 AC008641.1 AC008652.1 AC008655.2 AC008667.3 AC008667.4 AC008686.1 AC008687.3 AC008734.2 AC008735.2 AC008738.1 AC008738.3 AC008742.1 AC008750.5 AC008760.2 AC008763.1 AC008764.2 AC008764.6 AC008764.7 AC008808.1 AC008808.2 AC008870.1 AC008875.1 AC008897.2
AC008897.3 AC008991.1 AC009032.1 AC009093.2 AC009093.4 AC009093.6 AC009095.1 AC009097.2 AC009097.4 AC009107.1 AC009113.2 AC009118.1 AC009118.2 AC009126.1 AC009133.2 AC009133.4 AC009137.1 AC009163.7 AC009229.1 AC009309.1 AC009403.2 AC009495.3 AC009511.2 AC009522.1 AC009560.1
AC009570.1 AC009630.2 AC009720.1 AC009743.1 AC009779.5 AC009812.1 AC009878.1 AC009961.1 AC010163.1 AC010198.1 AC010205.1 AC010207.1 AC010223.1 AC010271.2 AC010319.3 AC010320.1 AC010320.3 AC010327.5 AC010333.1 AC010335.1 AC010336.1 AC010336.3 AC010487.3 AC010504.1 AC010547.2
AC010654.1 AC010735.2 AC010761.2 AC010761.3 AC010761.5 AC010761.6 AC010913.1 AC010969.2 AC010976.1 AC010980.1 AC010997.3 AC010997.5 AC011373.1 AC011374.1 AC011396.3 AC011445.1 AC011445.2 AC011450.1 AC011456.1 AC011466.1 AC011468.5 AC011472.3 AC011472.4 AC011473.1 AC011474.2
AC011495.3 AC011498.1 AC011498.2 AC011507.1 AC011509.1 AC011518.1 AC011726.2 AC011731.1 AC011815.1 AC011933.4 AC012065.1 AC012150.1 AC012178.1 AC012254.1 AC012306.2 AC012313.5 AC012313.7 AC012313.9 AC012317.1 AC012435.3 AC012467.1 AC012485.1 AC012506.3 AC012531.1 AC012560.1
AC012615.1 AC012615.4 AC012615.5 AC013356.3 AC013394.1 AC013480.1 AC013553.4 AC013565.3 AC013726.1 AC015712.1 AC015722.2 AC015726.2 AC015795.1 AC015802.4 AC015813.1 AC015813.4 AC015849.2 AC015871.4 AC015878.2 AC015908.2 AC015908.3 AC015911.9 AC015912.3 AC015961.1 AC016027.1
AC016027.2 AC016257.1 AC016394.2 AC016405.2 AC016556.1 AC016597.2 AC016700.3 AC016735.1 AC016737.1 AC016738.1 AC016773.1 AC016831.1 AC016876.3 AC016949.1 AC017083.1 AC017100.1 AC018358.1 AC018362.2 AC018511.2 AC018521.4 AC018553.2 AC018557.1 AC018648.1 AC018653.1 AC018653.3
AC018716.1 AC018755.1 AC018761.2 AC018866.1 AC018926.2 AC019131.1 AC019211.1 AC019257.2 AC020658.2 AC020658.4 AC020658.5 AC020659.2 AC020743.3 AC020765.2 AC020891.1 AC020900.1 AC020910.5 AC020911.1 AC020914.1 AC020922.3 AC020922.4 AC020931.1 AC020978.4 AC020980.1 AC021016.3
AC021188.1 AC021242.3 AC021483.1 AC021491.1 AC021549.1 AC021755.3 AC021818.1 AC022007.1 AC022098.2 AC022098.4 AC022113.1 AC022146.2 AC022154.1 AC022164.1 AC022182.1 AC022364.1 AC022405.1 AC022431.1 AC022447.2 AC022509.3 AC022509.4 AC022613.2 AC022784.2 AC022784.3 AC022903.1
AC022915.3 AC022916.1 AC022966.1 AC022973.5 AC023034.2 AC023043.4 AC023051.1 AC023078.1 AC023310.4 AC023347.1 AC023509.3 AC023632.5 AC023790.2 AC023794.5 AC023824.1 AC023830.3 AC023906.2 AC023908.1 AC024028.1 AC024267.6 AC024575.1 AC024610.2 AC025034.1 AC025165.5 AC025259.1
AC025262.1 AC025283.2 AC025287.2 AC025437.1 AC025437.4 AC025576.1 AC025752.1 AC025754.1 AC025766.1 AC025810.1 AC026124.2 AC026191.1 AC026202.2 AC026202.3 AC026271.3 AC026316.3 AC026458.2 AC026470.3 AC026471.1 AC026471.4 AC026583.1 AC026688.2 AC026691.1 AC026770.1 AC026785.3
AC026803.2 AC027031.2 AC027088.1 AC027097.2 AC027228.2 AC027287.2 AC027307.1 AC027307.3 AC027449.1 AC027601.3 AC027644.3 AC027682.3 AC027682.6 AC027801.3 AC027801.4 AC034102.3 AC034102.6 AC034187.1 AC034226.1 AC036214.2 AC037441.2 AC040170.1 AC040914.1 AC040934.1 AC046195.2
AC048341.2 AC051619.6 AC051619.8 AC051649.1 AC053503.5 AC055764.2 AC055855.1 AC061975.1 AC061975.7 AC062015.1 AC062037.2 AC063923.2 AC063944.3 AC064801.1 AC064805.1 AC064807.2 AC064807.3 AC064834.1 AC064836.3 AC067750.1 AC067930.1 AC067945.2 AC068025.1 AC068051.1 AC068205.1
AC068205.2 AC068234.3 AC068254.1 AC068389.1 AC068389.2 AC068418.1 AC068473.5 AC068580.1 AC068675.1 AC068724.1 AC068768.1 AC068790.6 AC068831.6 AC068987.2 AC069148.1 AC069185.1 AC069213.1 AC069234.3 AC069307.1 AC069542.2 AC072062.1 AC073046.1 AC073050.1 AC073257.1 AC073263.2
AC073283.2 AC073314.1 AC073316.1 AC073389.1 AC073389.3 AC073476.4 AC073508.3 AC073842.2 AC073896.3 AC073896.4 AC073912.1 AC073957.1 AC074029.3 AC074032.1 AC074044.1 AC074050.2 AC074194.1 AC074212.1 AC074286.1 AC078776.1 AC078795.2 AC078802.1 AC078846.1 AC078850.2 AC078929.1
AC078962.3 AC079070.1 AC079305.1 AC079305.3 AC079313.2 AC079322.1 AC079336.1 AC079447.1 AC079600.3 AC079610.1 AC079801.1 AC079942.1 AC079949.1 AC079949.2 AC080013.5 AC080013.6 AC080075.1 AC080129.1 AC083799.1 AC083806.3 AC083843.2 AC083864.1 AC083880.1 AC084018.1 AC084018.2
AC084082.1 AC084125.1 AC084211.1 AC084781.1 AC084809.1 AC084819.1 AC084824.3 AC084876.1 AC087222.1 AC087241.4 AC087276.2 AC087277.2 AC087280.2 AC087289.2 AC087289.5 AC087354.1 AC087362.2 AC087388.1 AC087392.5 AC087477.5 AC087521.3 AC087623.2 AC087627.1 AC087741.1 AC087742.1
AC087752.3 AC087752.4 AC090115.1 AC090206.1 AC090229.1 AC090360.1 AC090398.1 AC090510.2 AC090515.5 AC090527.3 AC090607.5 AC090630.1 AC090826.2 AC090844.2 AC090912.1 AC091027.2 AC091043.1 AC091045.1 AC091059.1 AC091062.1 AC091133.3 AC091153.2 AC091153.4 AC091180.4 AC091212.1
AC091271.1 AC091488.1 AC091544.5 AC091564.6 AC091588.2 AC091736.1 AC091965.1 AC092059.1 AC092117.1 AC092119.2 AC092119.3 AC092143.2 AC092279.1 AC092295.1 AC092376.1 AC092422.1 AC092431.1 AC092447.4 AC092447.8 AC092468.1 AC092634.4 AC092674.1 AC092675.1 AC092675.2 AC092718.5
AC092720.1 AC092807.3 AC092916.1 AC092941.2 AC092944.1 AC093010.2 AC093152.1 AC093157.2 AC093248.1 AC093281.1 AC093334.1 AC093503.1 AC093512.1 AC093523.1 AC093591.2 AC093702.1 AC093904.1 AC096536.2 AC096920.1 AC097358.2 AC097372.1 AC097532.2 AC097639.1 AC098850.2 AC098934.4
AC099066.1 AC099343.2 AC099508.1 AC099524.1 AC099567.1 AC099677.4 AC099681.2 AC099684.3 AC099753.1 AC099811.4 AC099811.5 AC100778.1 AC100778.2 AC100778.3 AC100786.2 AC100791.1 AC100793.2 AC100793.4 AC100810.3 AC100830.2 AC100835.1 AC100836.1 AC100871.2 AC102945.1 AC103681.2
AC103724.3 AC103739.1 AC103843.1 AC103876.1 AC103925.1 AC103952.1 AC104002.3 AC104036.1 AC104123.1 AC104129.1 AC104187.1 AC104316.2 AC104365.2 AC104461.1 AC104506.1 AC104532.2 AC104564.2 AC104564.3 AC104623.1 AC104640.1 AC104662.2 AC104667.1 AC104695.4 AC104836.1 AC104984.1
AC104985.1 AC104985.2 AC105105.1 AC105137.2 AC105393.2 AC105935.1 AC106028.2 AC106730.1 AC106789.1 AC106791.2 AC106820.4 AC106872.5 AC106874.1 AC106886.3 AC107072.1 AC107294.3 AC107373.2 AC107980.1 AC108002.1 AC108051.1 AC108102.1 AC108134.2 AC108134.3 AC108142.1 AC108462.1
AC108704.1 AC109347.2 AC109597.2 AC109992.2 AC110048.2 AC110285.2 AC110285.5 AC110285.6 AC110288.1 AC110597.3 AC110769.1 AC110769.2 AC112236.2 AC112242.1 AC112495.1 AC112512.1 AC112907.1 AC112907.3 AC113143.1 AC113398.2 AC114271.1 AC114488.3 AC114489.1 AC114546.2 AC114803.1
AC114912.1 AC114956.1 AC114956.3 AC115522.1 AC115618.1 AC115989.1 AC116021.1 AC116025.2 AC116312.1 AC116351.2 AC117383.1 AC117394.2 AC118553.1 AC118755.1 AC118755.2 AC120024.1 AC120042.1 AC120498.9 AC121757.1 AC121761.2 AC122710.2 AC123595.2 AC124067.1 AC124067.2 AC124067.4
AC124276.1 AC124784.1 AC125494.1 AC125603.3 AC125613.1 AC125807.2 AC126175.2 AC126177.3 AC126323.6 AC126696.1 AC126763.1 AC126773.6 AC127002.2 AC127024.2 AC127024.5 AC127521.1 AC128687.2 AC128709.1 AC130324.3 AC130343.2 AC130371.2 AC130650.1 AC130895.1 AC131235.3 AC131956.2
AC132872.1 AC133528.1 AC133550.3 AC133552.5 AC134043.2 AC134349.1 AC134508.1 AC134682.1 AC134772.1 AC135048.3 AC135050.5 AC135178.4 AC136628.1 AC136777.1 AC137579.2 AC137590.2 AC137630.3 AC137834.2 AC138207.4 AC138466.1 AC138646.1 AC138932.5 AC139149.1 AC139491.3 AC139493.2
AC139530.1 AC139530.3 AC139887.3 AC140725.1 AC142472.1 AC144450.1 AC144831.1 AC145207.6 AC145285.3 AC145285.6 AC147067.1 AC211433.2 AC211476.2 AC231533.1 AC233280.1 AC233702.7 AC233992.3 AC239799.1 AC239800.2 AC242426.2 AC242426.3 AC242842.1 AC242988.1 AC243547.2 AC243571.2
AC243585.2 AC243829.1 AC243960.1 AC244453.2 AC244517.9 AC245014.1 AC245014.3 AC245041.2 AC245052.1 AC245100.6 AC245187.2 AC245452.5 AC246785.3 AC254629.1 AC254633.1 ACAA1 ACAA2 ACACA ACACB ACAD10 ACAD11 ACAD8 ACAD9 ACADM ACADS
ACADSB ACADVL ACAP1 ACAP2 ACAP3 ACAT1 ACAT2 ACBD3 ACBD4 ACBD5 ACBD7 ACCS ACD ACE ACER2 ACER3 ACHE ACIN1 ACKR2 ACKR3 ACLY ACO1 ACO2 ACOT1 ACOT11
ACOT13 ACOT6 ACOT7 ACOT8 ACOX1 ACOX3 ACOXL ACOXL-AS1 ACP1 ACP2 ACP3 ACP6 ACP7 ACR ACSF2 ACSF3 ACSL1 ACSL3 ACSL4 ACSL6 ACSM1 ACSM3 ACSS1 ACSS2 ACSS3
ACTA2 ACTB ACTG1 ACTG1P15 ACTG1P25 ACTG2 ACTL6A ACTL6B ACTMAP ACTN1 ACTN1-DT ACTN2 ACTN3 ACTN4 ACTR10 ACTR1B ACTR2 ACTR3 ACTR3B ACTR3C ACTR3P2 ACTR5 ACTR6 ACTR8 ACVR1
ACVR1B ACVR1C ACVR2A ACVR2B ACVR2B-AS1 ACVRL1 ACY1 ACYP1 ACYP2 AD000671.3 AD001527.1 ADA ADAD2 ADAM10 ADAM11 ADAM15 ADAM17 ADAM19 ADAM19-AS1 ADAM22 ADAM23 ADAM28 ADAM32 ADAM3B ADAM8
ADAM9 ADAMTS1 ADAMTS10 ADAMTS12 ADAMTS14 ADAMTS15 ADAMTS16 ADAMTS16-DT ADAMTS17 ADAMTS18 ADAMTS19 ADAMTS2 ADAMTS20 ADAMTS3 ADAMTS5 ADAMTS6 ADAMTS7 ADAMTS9 ADAMTS9-AS1 ADAMTSL1 ADAMTSL3 ADAMTSL4 ADAMTSL5 ADAP1 ADAP2
ADAR ADARB1 ADAT1 ADAT2 ADAT3 ADCK2 ADCK5 ADCY1 ADCY2 ADCY3 ADCY5 ADCY6 ADCY6-DT ADCY7 ADCY9 ADCYAP1 ADCYAP1R1 ADD1 ADD2 ADD3 ADD3-AS1 ADGB ADGB-DT ADGRA1 ADGRA2
ADGRA3 ADGRA3P1 ADGRB2 ADGRB3 ADGRE3 ADGRE5 ADGRF3 ADGRF5 ADGRG1 ADGRG2 ADGRG6 ADGRL1 ADGRL1-AS1 ADGRL3 ADGRV1 ADH5 ADHFE1 ADI1 ADIPOR1 ADIPOR2 ADISSP ADK ADM ADNP ADNP2
ADO ADORA1 ADORA2A ADORA2B ADPGK ADPGK-AS1 ADPRHL1 ADPRM ADPRS ADRA1A ADRA1B ADRA1D ADRA2A ADRA2B ADRA2C ADRB1 ADRM1 ADSL ADSS1 ADSS2 AEBP2 AEN AF067845.1 AF099810.1 AF106564.1
AF111167.1 AF129075.2 AF129408.1 AF131215.2 AF131215.4 AF131215.5 AF131216.4 AF213884.3 AF230666.2 AF287957.1 AFAP1 AFAP1L1 AFAP1L2 AFDN AFF1 AFF3 AFF4 AFF4-DT AFG1L AFG2A AFG2B AFG3L1P AFG3L2 AFM AFMID
AFTPH AGA AGAP1 AGAP1-IT1 AGAP2 AGAP2-AS1 AGAP3 AGBL1 AGBL3 AGBL4 AGBL5 AGBL5-AS1 AGFG2 AGK AGK-DT AGL AGO1 AGO2 AGO3 AGO4 AGPAT1 AGPAT2 AGPAT3 AGPAT4 AGPAT5
AGPS AGPS-DT AGR3 AGRN AGTPBP1 AGTR1 AHCTF1 AHCY AHCYL1 AHCYL2 AHDC1 AHI1 AHI1-DT AHNAK AHNAK2 AHR AHRR AHSA1 AHSA2P AIDA AIF1L AIFM1 AIFM2 AIG1 AIMP1
AIMP2 AIPL1 AIRIM AJ003147.1 AJ009632.2 AJM1 AJUBA AK1 AK2 AK3 AK4 AK5 AK6 AK6P2 AK7 AK8 AK9 AKAIN1 AKAP1 AKAP1-DT AKAP10 AKAP11 AKAP12 AKAP13 AKAP17A
AKAP19 AKAP2 AKAP3 AKAP5 AKAP7 AKAP8 AKAP8L AKAP9 AKIP1 AKIRIN1 AKIRIN2 AKNA AKNAD1 AKR1A1 AKR1B1 AKR1B1P1 AKR1D1 AKR1E2 AKR7A2 AKR7L AKT1 AKT1S1 AKT2 AKT3 AKTIP
AL008635.1 AL008718.2 AL008721.2 AL020996.1 AL020997.2 AL021153.1 AL021408.1 AL021707.1 AL021807.1 AL021878.2 AL022157.1 AL022313.2 AL022313.3 AL022328.1 AL023284.4 AL023581.2 AL023803.3 AL023806.1 AL023881.1 AL031123.2 AL031432.3 AL031587.2 AL031593.1 AL031651.1 AL031651.2
AL031663.3 AL031665.2 AL031670.1 AL031710.2 AL031775.2 AL031848.2 AL033381.2 AL033384.2 AL033528.2 AL034428.1 AL034548.1 AL035420.3 AL035701.1 AL049597.2 AL049648.1 AL049651.2 AL049796.1 AL049870.3 AL049874.3 AL050338.1 AL050403.2 AL078587.1 AL078605.1 AL078612.1 AL079304.1
AL080276.2 AL096828.2 AL109659.2 AL109811.4 AL109933.1 AL109945.1 AL109976.1 AL117332.1 AL117335.1 AL117379.1 AL118522.1 AL118556.1 AL118558.3 AL121578.3 AL121672.1 AL121672.3 AL121761.1 AL121820.2 AL121901.1 AL121906.1 AL121917.2 AL121929.1 AL121944.1 AL121989.1 AL122010.1
AL132712.1 AL132801.1 AL132857.1 AL133304.3 AL133342.1 AL133346.1 AL133396.2 AL133481.1 AL133551.1 AL135818.2 AL135905.1 AL135960.1 AL136172.1 AL136301.1 AL136361.1 AL136982.7 AL137009.1 AL137024.1 AL137026.1 AL137027.1 AL137060.3 AL137230.1 AL137244.1 AL137246.2 AL137779.1
AL137796.1 AL137798.1 AL137802.2 AL137856.1 AL138749.1 AL138762.1 AL138767.1 AL138831.1 AL138831.2 AL138895.1 AL138900.1 AL138916.2 AL138955.1 AL138966.2 AL138995.1 AL139035.1 AL139099.1 AL139099.4 AL139118.1 AL139142.1 AL139193.1 AL139237.1 AL139241.1 AL139246.1 AL139246.5
AL139286.2 AL139288.1 AL139384.2 AL139412.1 AL139424.1 AL157371.1 AL157378.1 AL157392.3 AL157392.5 AL157400.5 AL157414.2 AL157762.1 AL157813.1 AL157834.1 AL157888.1 AL157904.1 AL157938.2 AL158032.2 AL158055.1 AL158151.3 AL158152.2 AL158211.3 AL158832.1 AL158834.2 AL158835.2
AL160291.1 AL160313.1 AL160313.2 AL160408.4 AL160411.1 AL161421.1 AL161668.1 AL161668.4 AL161729.1 AL161729.2 AL161756.1 AL161772.1 AL161785.3 AL161937.1 AL161938.1 AL162171.1 AL162231.2 AL162258.2 AL162274.1 AL162311.3 AL162386.2 AL162412.1 AL162431.1 AL162497.1 AL162574.1
AL162713.1 AL162726.4 AL353597.1 AL353613.1 AL353615.1 AL353622.2 AL353708.1 AL353708.3 AL353732.1 AL353771.1 AL353801.1 AL353801.3 AL353803.4 AL354707.1 AL354811.1 AL354861.3 AL354872.2 AL354892.1 AL354919.2 AL355001.2 AL355075.4 AL355297.3 AL355376.1 AL355490.2 AL355578.1
AL355773.1 AL355802.3 AL355994.3 AL356414.1 AL356441.1 AL356481.2 AL356488.2 AL356489.1 AL356652.1 AL356859.1 AL356966.1 AL357054.4 AL357078.1 AL357127.1 AL357140.2 AL357314.1 AL357518.1 AL358176.4 AL358472.4 AL358473.1 AL358779.1 AL358790.1 AL358933.1 AL359182.1 AL359258.2
AL359317.1 AL359397.1 AL359502.1 AL359710.1 AL359711.2 AL359715.3 AL359752.1 AL359764.1 AL359792.1 AL359878.1 AL359915.1 AL360012.1 AL360157.1 AL360181.4 AL360182.2 AL360268.1 AL360268.2 AL365181.3 AL365255.1 AL365258.1 AL365295.1 AL365436.2 AL389885.1 AL390195.2 AL390254.1
AL390774.2 AL390816.2 AL390961.1 AL391069.3 AL391262.1 AL391422.2 AL391834.1 AL391834.2 AL391863.2 AL391869.1 AL392046.1 AL392083.1 AL392172.1 AL442128.2 AL445222.1 AL445223.1 AL445471.2 AL445490.1 AL445531.1 AL449266.1 AL449423.1 AL450306.1 AL450344.2 AL450344.3 AL450468.2
AL450992.1 AL451049.1 AL451067.1 AL451069.2 AL451070.1 AL451085.1 AL512380.2 AL512444.1 AL512598.1 AL512604.3 AL512625.2 AL512770.1 AL512791.1 AL513165.1 AL513211.1 AL513320.1 AL583722.2 AL583810.2 AL589642.2 AL589684.1 AL589765.6 AL589843.1 AL590068.1 AL590068.2 AL590490.1
AL590644.1 AL590666.3 AL590705.1 AL590714.1 AL590787.1 AL591222.1 AL591845.1 AL592071.1 AL592166.1 AL592211.1 AL592431.1 AL592494.2 AL596087.3 AL596094.1 AL596244.1 AL596247.1 AL596325.2 AL603839.1 AL603962.1 AL606970.1 AL627171.1 AL627309.3 AL645608.1 AL645608.2 AL645608.8
AL645924.1 AL645939.4 AL645941.1 AL645941.3 AL662844.3 AL662844.4 AL662884.1 AL663074.1 AL672277.1 AL691403.2 AL691432.2 AL731577.2 AL732314.6 AL807752.5 AL928654.2 ALAD ALAS1 ALAS2 ALCAM ALDH16A1 ALDH18A1 ALDH1A1 ALDH1A2 ALDH1A3 ALDH1B1
ALDH1L1 ALDH1L2 ALDH2 ALDH3A2 ALDH3B1 ALDH4A1 ALDH6A1 ALDH7A1 ALDH8A1 ALDH9A1 ALDOA ALDOB ALDOC ALG1 ALG10 ALG10B ALG11 ALG12 ALG13 ALG14 ALG1L1P ALG1L9P ALG2 ALG3 ALG3P1
ALG5 ALG6 ALG8 ALG9 ALK ALKAL1 ALKAL2 ALKBH2 ALKBH3 ALKBH3-AS1 ALKBH4 ALKBH5 ALKBH6 ALKBH7 ALMS1 ALOX12B ALOX12P2 ALOX15 ALOX5 ALOXE3 ALPK1 ALPK2 ALPL ALS2 ALX1
ALX4 ALYREF AMACR AMBP AMBRA1 AMD1 AMDHD1 AMDHD2 AMER1 AMER3 AMFR AMIGO1 AMIGO2 AMIGO3 AMMECR1 AMMECR1L AMN1 AMN1-AS1 AMOT AMOTL1 AMOTL2 AMPD2 AMPD3 AMPH AMZ1
AMZ2 AMZ2P1 AMZ2P2 ANAPC1 ANAPC11 ANAPC13 ANAPC15 ANAPC16 ANAPC2 ANAPC4 ANAPC5 ANAPC7 ANG ANGEL1 ANGEL2 ANGPT1 ANGPTL1 ANGPTL2 ANGPTL6 ANGPTL7 ANK1 ANK2 ANK3 ANKDD1A ANKEF1
ANKFN1 ANKFY1 ANKH ANKHD1 ANKHD1-DT ANKHD1-EIF4EBP3 ANKIB1 ANKLE2 ANKMY1 ANKMY2 ANKRA2 ANKRD10 ANKRD11 ANKRD11-AS2 ANKRD12 ANKRD13A ANKRD13B ANKRD13C ANKRD13C-DT ANKRD13D ANKRD16 ANKRD17 ANKRD17-DT ANKRD18B ANKRD19P
ANKRD20A5P ANKRD20A8P ANKRD23 ANKRD24 ANKRD27 ANKRD28 ANKRD29 ANKRD31 ANKRD33B ANKRD34A ANKRD34C-AS1 ANKRD35 ANKRD36 ANKRD36B ANKRD36BP2 ANKRD36C ANKRD37 ANKRD39 ANKRD40 ANKRD42 ANKRD42-DT ANKRD44 ANKRD46 ANKRD49 ANKRD50
ANKRD52 ANKRD54 ANKRD55 ANKRD6 ANKRD60 ANKRD63 ANKRD65 ANKRD7 ANKS1A ANKS1B ANKS3 ANKS6 ANKZF1 ANLN ANO10 ANO2 ANO3 ANO4 ANO6 ANO7 ANO8 ANOS1 ANP32A ANP32AP1 ANP32B
ANP32E ANPEP ANTKMT ANTXR1 ANTXR2 ANXA11 ANXA2 ANXA2R ANXA2R-AS1 ANXA3 ANXA4 ANXA5 ANXA6 ANXA7 ANXA8 ANXA9 AOPEP AP000240.1 AP000347.2 AP000350.5 AP000426.1 AP000547.3 AP000640.1 AP000692.2 AP000697.1
AP000757.2 AP000769.2 AP000781.1 AP000821.1 AP000864.1 AP000892.1 AP000894.4 AP000911.1 AP000936.1 AP000997.2 AP000997.3 AP001020.1 AP001062.2 AP001107.2 AP001107.3 AP001107.5 AP001157.1 AP001160.2 AP001160.3 AP001178.2 AP001189.3 AP001267.1 AP001267.2 AP001269.4 AP001363.2
AP001412.1 AP001429.1 AP001434.1 AP001437.1 AP001442.1 AP001453.1 AP001469.3 AP001496.2 AP001625.1 AP001781.1 AP001893.3 AP002336.2 AP002433.1 AP002478.2 AP002770.1 AP002856.3 AP003027.1 AP003064.2 AP003068.1 AP003096.1 AP003119.3 AP003174.1 AP003306.2 AP003392.4 AP003419.2
AP003419.3 AP003471.1 AP004609.1 AP004609.3 AP005121.1 AP005131.2 AP005131.7 AP005137.2 AP005202.1 AP005202.2 AP005262.2 AP005264.1 AP005264.3 AP005271.1 AP005329.3 AP005901.2 AP006287.2 AP006621.1 AP006623.1 AP1B1 AP1G1 AP1G2 AP1M1 AP1M2 AP1S1
AP1S2 AP1S3 AP2A1 AP2A2 AP2B1 AP2M1 AP2S1 AP3B1 AP3B2 AP3D1 AP3M1 AP3M2 AP3S1 AP3S2 AP4B1 AP4B1-AS1 AP4M1 AP4S1 AP5B1 AP5M1 AP5S1 AP5Z1 APAF1 APBA1 APBA2
APBA3 APBB1 APBB2 APBB3 APC APC2 APCDD1 APCDD1L APCDD1L-DT APEH APEX1 APEX2 APH1A APH1B API5 APIP APLF APLN APLP1 APLP2 APMAP APOBEC2 APOBEC3AP1 APOBEC3B APOBEC3C
APOBEC3D APOBEC3G APOC1 APOE APOH APOL1 APOL2 APOL4 APOLD1 APOM APOO APOOL APP APP-DT APPBP2 APPL1 APPL2 APRT APTR APTX AQP1 AQP11 AQP3 AQP4 AQP5
AQP5-AS1 AQP6 AQP7 AQR AR ARAF ARAP1 ARAP2 ARAP3 ARB2A ARC ARCN1 AREG AREL1 ARF1 ARF3 ARF4 ARF5 ARF6 ARFGAP1 ARFGAP2 ARFGAP3 ARFGEF1 ARFGEF1-DT ARFGEF2
ARFGEF3 ARFIP1 ARFIP2 ARFRP1 ARG2 ARHGAP1 ARHGAP10 ARHGAP11A ARHGAP11B-DT ARHGAP12 ARHGAP17 ARHGAP18 ARHGAP19 ARHGAP19-SLIT1 ARHGAP20 ARHGAP21 ARHGAP22 ARHGAP23 ARHGAP24 ARHGAP26 ARHGAP27 ARHGAP28 ARHGAP29 ARHGAP29-AS1 ARHGAP31
ARHGAP31-AS1 ARHGAP32 ARHGAP33 ARHGAP4 ARHGAP40 ARHGAP42 ARHGAP44 ARHGAP44-AS1 ARHGAP45 ARHGAP5 ARHGAP6 ARHGAP8 ARHGDIA ARHGDIG ARHGEF1 ARHGEF10 ARHGEF10L ARHGEF11 ARHGEF12 ARHGEF16 ARHGEF17 ARHGEF18 ARHGEF19 ARHGEF2 ARHGEF2-AS2
ARHGEF25 ARHGEF26 ARHGEF26-AS1 ARHGEF28 ARHGEF3 ARHGEF33 ARHGEF37 ARHGEF38 ARHGEF39 ARHGEF4 ARHGEF40 ARHGEF6 ARHGEF7 ARHGEF7-AS2 ARID1A ARID1B ARID2 ARID3A ARID3B ARID3C ARID4A ARID4B ARID5A ARID5B ARIH1
ARIH2 ARK2C ARK2N ARL1 ARL10 ARL11 ARL14EP ARL15 ARL16 ARL17B ARL2 ARL2-SNX15 ARL2BP ARL2BPP6 ARL3 ARL4A ARL4C ARL4D ARL5A ARL5B ARL6 ARL6IP1 ARL6IP4 ARL6IP6 ARL8A
ARL8B ARL8BP1 ARMC10 ARMC12 ARMC2 ARMC3 ARMC5 ARMC6 ARMC7 ARMC8 ARMC9 ARMCX2 ARMCX4 ARMCX5 ARMCX5-GPRASP2 ARMCX6 ARMH1 ARMH3 ARMH4 ARNT ARNT2 ARNT2-DT ARPC1A ARPC1B ARPC2
ARPC3 ARPC4 ARPC4-TTLL3 ARPC5 ARPC5L ARPP19 ARPP21 ARRB1 ARRB2 ARRDC1 ARRDC1-AS1 ARRDC2 ARRDC3 ARRDC3-AS1 ARRDC4 ARSG ARSJ ARSK ART4 ART5 ARTN ARV1 ARVCF ARX AS3MT
ASAH1 ASAH2B ASAP1 ASAP2 ASAP3 ASB1 ASB10 ASB11 ASB13 ASB16-AS1 ASB17 ASB6 ASB7 ASB8 ASB9 ASCC1 ASCC2 ASCC3 ASCL5 ASF1A ASF1B ASGR1 ASH1L ASH1L-AS1 ASH2L
ASIC1 ASIC2 ASIC4 ASL ASNS ASNSD1 ASPA ASPDH ASPG ASPH ASPHD1 ASPHD2 ASPM ASPNAT ASPSCR1 ASS1 ASS1P1 ASS1P11 ASS1P3 ASTN2 ASXL1 ASXL2 ASXL3 ATAD1 ATAD2
ATAD2B ATAD3A ATAD3B ATAD5 ATAT1 ATE1 ATF1 ATF2 ATF3 ATF4 ATF5 ATF6 ATF6-DT ATF6B ATF7 ATF7-NPFF ATF7IP ATF7IP2 ATG10 ATG101 ATG12 ATG13 ATG14 ATG16L1 ATG16L2
ATG2A ATG2B ATG3 ATG4A ATG4B ATG4C ATG4D ATG5 ATG7 ATG9A ATIC ATL1 ATL2 ATL3 ATM ATMIN ATN1 ATOH1 ATOH7 ATOH8 ATOSA ATOSB ATOX1 ATP10D ATP11A
ATP11B ATP11C ATP12A ATP13A1 ATP13A2 ATP13A3 ATP13A4 ATP1A1 ATP1A1-AS1 ATP1A3 ATP1A4 ATP1B1 ATP1B2 ATP1B3 ATP23 ATP2A1 ATP2A1-AS1 ATP2A2 ATP2A3 ATP2B1 ATP2B1-AS1 ATP2B2 ATP2B3 ATP2B4 ATP2C1
ATP4A ATP5F1A ATP5F1AP3 ATP5F1C ATP5F1D ATP5F1E ATP5MC1 ATP5MC2 ATP5MC3 ATP5ME ATP5MF ATP5MF-PTCD1 ATP5MFP1 ATP5MFP2 ATP5MG ATP5MJ ATP5MK ATP5PB ATP5PD ATP5PF ATP5PO ATP6AP1 ATP6AP1-DT ATP6AP2 ATP6V0A1
ATP6V0A2 ATP6V0A4 ATP6V0B ATP6V0C ATP6V0CP3 ATP6V0D1 ATP6V0D1-DT ATP6V0D2 ATP6V0E1 ATP6V0E2 ATP6V0E2-AS1 ATP6V1A ATP6V1B1 ATP6V1B1-AS1 ATP6V1B2 ATP6V1C1 ATP6V1C2 ATP6V1D ATP6V1E1 ATP6V1E2 ATP6V1F ATP6V1FP2 ATP6V1G1 ATP6V1G2 ATP6V1G2-DDX39B
ATP6V1H ATP7A ATP7B ATP8A1 ATP8A2 ATP8B1 ATP8B1-AS1 ATP8B2 ATP8B3 ATP8B4 ATP9A ATP9B ATPAF1 ATPAF2 ATPSCKMT ATR ATRAID ATRN ATRNL1 ATRX ATXN1 ATXN10 ATXN1L ATXN2 ATXN2-AS
ATXN2L ATXN3 ATXN7 ATXN7L1 ATXN7L2 ATXN7L3 ATXN7L3-AS1 ATXN7L3B AUH AUNIP AUP1 AURKA AURKAIP1 AURKB AUTS2 AVEN AVIL AVL9 AVPI1 AVPR1A AVPR1B AVPR1B-DT AVPR2 AXDND1 AXIN1
AXIN2 AXL AZGP1 AZGP1P1 AZI2 AZIN1 AZIN2 B2M B3GALNT1 B3GALNT2 B3GALT4 B3GALT5 B3GALT5-AS1 B3GALT6 B3GALT9 B3GAT1 B3GAT2 B3GAT3 B3GLCT B3GNT2 B3GNT3 B3GNT4 B3GNT5 B3GNT6 B3GNT8
B3GNTL1P1 B4GALNT1 B4GALNT3 B4GALNT4 B4GALT1 B4GALT2 B4GALT3 B4GALT4 B4GALT5 B4GALT6 B4GALT7 B4GAT1 B4GAT1-DT B9D1 B9D2 BAALC BABAM1 BABAM2 BACC1 BACE1 BACE1-AS BACE2 BACH2 BAD BAG1
BAG2 BAG3 BAG4 BAG5 BAG6 BAHCC1 BAHD1 BAIAP2 BAIAP2-DT BAIAP2L1 BAIAP3 BAK1 BAMBI BANF1 BANP BAP1 BARD1 BARHL1 BARX1 BARX1-DT BARX2 BASP1 BASP1-AS1 BATF BATF2
BATF3 BAX BAZ1A BAZ1A-AS1 BAZ1B BAZ2A BAZ2B BBC3 BBIP1 BBLN BBOF1 BBS1 BBS10 BBS12 BBS2 BBS4 BBS7 BBS7-DT BBS9 BBX BCAM BCAN BCAN-AS2 BCAP29 BCAP31
BCAR1 BCAR3 BCAR4 BCAS1 BCAS3 BCAS4 BCAT1 BCAT2 BCCIP BCDIN3D-AS1 BCKDHA BCKDHB BCKDK BCL10 BCL11A BCL11B BCL2 BCL2L1 BCL2L11 BCL2L12 BCL2L13 BCL2L14 BCL2L2 BCL2L2-PABPN1 BCL3
BCL6 BCL6B BCL7A BCL7B BCL7C BCL9 BCL9L BCLAF1 BCO2 BCOR BCORL1 BCR BCRP2 BCRP8 BCS1L BDH1 BDKRB1 BDKRB2 BDNF BDNF-AS BDP1 BEAN1 BEAN1-AS1 BECN1 BEGAIN
BEND3 BEND4 BEND5 BEND6 BEND7 BEST1 BEST2 BEST3 BET1 BET1L BEX1 BEX2 BEX3 BEX4 BFAR BFSP1 BFSP2 BGLAP BHLHA15 BHLHE22-AS1 BHLHE23 BHLHE40 BHLHE40-AS1 BHLHE41 BICC1
BICD1 BICD1-AS1 BICD2 BICDL1 BICRA BICRA-AS2 BICRAL BID BIK BIN1 BIN3 BIRC2 BIRC3 BIRC5 BIRC6 BIRC6-AS2 BIVM BKGD BLACAT1 BLCAP BLM BLMH BLNK BLOC1S1 BLOC1S2
BLOC1S3 BLOC1S5 BLOC1S5-TXNDC5 BLOC1S6 BLTP1 BLTP2 BLTP3A BLTP3B BLTP3B-DT BLVRA BLVRB BLZF1 BMAL1 BMERB1 BMF BMI1 BMP1 BMP2 BMP2K BMP2K-DT BMP3 BMP4 BMP6 BMP7 BMP8A
BMP8B BMPER BMPR1A BMPR2 BMS1 BMS1P4 BMS1P4-AGAP5 BNC2 BNIP1 BNIP2 BNIP3 BNIP3L BNIP3P22 BNIP3P26 BNIP3P29 BNIP3P32 BNIP3P34 BNIP3P42 BNIP3P45 BNIPL BOC BOD1 BOD1L1 BOLA1 BOLA3
BOLA3-DT BOLL BORA BORCS5 BORCS7 BORCS8 BPGM BPHL BPI BPIFA1 BPIFA2 BPIFA4P BPIFB1 BPIFB9P BPNT1 BPNT2 BPNT2P1 BPTF BRAF BRAP BRAT1 BRCA1 BRCA2 BRCC3 BRD1
BRD10 BRD2 BRD3 BRD3OS BRD4 BRD7 BRD7P5 BRD8 BRD9 BRD9P1 BRDT BRF1 BRF2 BRI3 BRI3BP BRI3BPP1 BRICD5 BRINP2 BRINP3 BRINP3-DT BRIP1 BRIX1 BRK1 BRME1 BRMS1
BRMS1L BROX BRPF1 BRPF3 BRSK1 BRSK2 BRWD1 BRWD1P3 BRWD3 BSCL2 BSDC1 BSG BSN BSN-DT BSND BSPRY BSX BTAF1 BTBD1 BTBD10P1 BTBD16 BTBD19 BTBD2 BTBD3 BTBD6
BTBD7 BTC BTD BTF3L4 BTG1 BTG2 BTG2-DT BTG3 BTK BTLA BTN2A2 BTN2A3P BTN3A1 BTNL12P BTNL3 BTNL8 BTNL9 BTRC BUB1 BUB1B BUB3 BUD13 BUD13-DT BUD23 BUD31
BX072579.2 BX255925.1 BX284668.6 BX322234.2 BX323046.1 BYSL BZW1 BZW1-AS1 BZW2 C10orf53 C10orf67 C10orf67-AS1 C10orf88 C10orf88B C10orf90 C10orf95 C10orf95-AS1 C11orf21 C11orf24 C11orf58 C11orf65 C11orf68 C11orf71 C11orf91 C11orf96
C11orf98 C12orf56 C12orf57 C12orf60 C12orf75 C12orf76 C14orf119 C14orf132 C14orf39 C14orf93 C15orf40 C15orf61 C15orf62 C16orf46 C16orf86 C16orf89 C16orf95 C16orf95-DT C17orf100 C17orf113 C17orf114 C17orf58 C17orf67 C17orf75 C18orf32
C18orf54 C19orf12 C19orf25 C19orf38 C19orf44 C19orf47 C19orf48P C19orf53 C19orf73 C19orf81 C19orf85 C1D C1GALT1 C1GALT1C1 C1GALT1C1L C1GALT1P3 C1orf105 C1orf116 C1orf122 C1orf141 C1orf159 C1orf174 C1orf185 C1orf198 C1orf21
C1orf21-DT C1orf210 C1orf220 C1orf35 C1orf50 C1orf50-AS1 C1orf52 C1orf53 C1orf54 C1orf56 C1orf74 C1orf87 C1QBP C1QL1 C1QL2 C1QL3 C1QL4 C1QTNF1 C1QTNF1-AS1 C1QTNF6 C1R C1RL C1RL-AS1 C1S C2
C20orf141 C20orf204 C20orf96 C21orf58 C21orf91 C22orf15 C22orf39 C22orf46P C2CD2 C2CD2L C2CD3 C2CD4C C2CD5 C2orf15 C2orf42 C2orf48 C2orf68 C2orf69 C2orf72 C2orf76 C2orf92 C3 C3orf38 C3orf49 C3orf52
C3orf70 C3orf80 C3orf85 C3P1 C4orf33 C4orf36 C4orf46 C5AR1 C5orf15 C5orf22 C5orf24 C5orf34 C5orf47 C5orf52 C5orf58 C5orf63 C6orf118 C6orf120 C6orf132 C6orf136 C6orf141 C6orf47 C6orf52 C6orf58 C6orf62
